# positive regulation of mitochondrial membrane potential

Organism: Dictyostelium discoideum
Source: Gene Ontology annotations
Aspect: biological process
Evidence codes: IGI genetic interaction

Any process that activates or increases the frequency, rate or extent of establishment or extent of a mitochondrial membrane potential, the electric potential existing across any mitochondrial membrane arising from charges in the membrane itself and from the charges present in the media on either side of the membrane.

Genes annotated directly (8):
- pARTg (Appr-1-p processing domain-containing protein): acts upstream of or within, IGI with adprt3, DDB_G0289141, DDB_G0286613, adprt1B (part of cellular response to oxidative stress) PMID:24129923
- DDB_G0286613 (14-3-3 family protein): acts upstream of or within, IGI with adprt3, DDB_G0289141, adprt1B, adprt1A (part of cellular response to oxidative stress) PMID:24129923
- adprt3 (NAD+ ADP-ribosyltransferase): acts upstream of or within, IGI with DDB_G0289141, DDB_G0286613, adprt1B, adprt1A (part of cellular response to oxidative stress) PMID:24129923
- DDB_G0289141 (BRCT domain-containing protein): acts upstream of or within, IGI with adprt3, DDB_G0286613, adprt1B, adprt1A (part of cellular response to oxidative stress) PMID:24129923
- pARTf (WWE domain-containing protein): acts upstream of or within, IGI with adprt3, DDB_G0289141, DDB_G0286613, adprt1B (happens during cellular response to oxidative stress) PMID:24129923
- adprt1B (NAD+ ADP-ribosyltransferase): acts upstream of or within, IGI with adprt3, DDB_G0289141, DDB_G0286613, adprt1A (part of cellular response to oxidative stress) PMID:24129923
- adprt1A (NAD+ ADP-ribosyltransferase): acts upstream of or within, IGI with adprt3, DDB_G0289141, DDB_G0286613, adprt1B (part of cellular response to oxidative stress) PMID:24129923
- adprt4 (BRCT domain-containing protein): acts upstream of or within, IGI with adprt3, DDB_G0289141, DDB_G0286613, adprt1B (happens during cellular response to oxidative stress) PMID:24129923

Identifier: GO:0010918
Synonyms: elevation of mitochondrial membrane potential
Parent terms: is a positive regulation of membrane potential; is a regulation of mitochondrial membrane potential
